Organism: Homo sapiens
Source: GenCC gene-disease validity submissions

Genes (1):
- FRMD4A (FERM domain containing 4A): limited (autosomal recessive, Ambry Genetics); strong (autosomal recessive, Labcorp Genetics (formerly Invitae)) PMID:25388005 PMID:30214071; supportive (autosomal recessive, Orphanet) PMID:25388005; moderate (autosomal recessive, PanelApp Australia) PMID:25388005 PMID:30214071

Disease: severe intellectual disability-corpus callosum agenesis-facial dysmorphism-cerebellar ataxia syndrome
Identifier: MONDO:0014787
